Gene set: CCL20
Species: Homo sapiens
Database: Harmonizome dataset Guide to Pharmacology Protein Ligands of Receptors
Description: chemokine (C-C motif) ligand 20. This antimicrobial gene belongs to the subfamily of small cytokine CC genes. Cytokines are a family of secreted proteins involved in immunoregulatory and inflammatory processes. The CC cytokines are proteins characterized by two adjacent cysteines. The protein encoded by this gene displays chemotactic activity for lymphocytes and can repress proliferation of myeloid progenitors. Two transcript variants encoding different isoforms have been found for this gene. [provided by RefSeq, Sep 2014] (NCBI Entrez Gene Database, 6364)
Link: http://www.guidetopharmacology.org/GRAC/LigandDisplayForward?ligandId=6364
Set type: ligand (protein)
Association: receptor-ligand (protein) associations by expert curation
Measurement: association by literature curation

Genes (2):
- CXCR3 (C-X-C motif chemokine receptor 3)
- CCR6 (C-C motif chemokine receptor 6)
